Relations of Homo sapiens REEP4 in curated interaction databases, through Pathway Commons

REEP4 interacts with ACKR2 (BioGRID) [PMID 33961781]; ADORA2B (BioGRID) [PMID 33961781]; AGPAT4 (IntAct/BioGRID) [PMID 32296183]; APEX1 (BioGRID) [PMID 28986522]; ARL6IP1 (BioGRID) [PMID 35271311]; ATG16L1 (BioGRID) [PMID 37689310]; ATL3 (BioGRID) [PMID 35271311]; ATP6V0C (IntAct) [PMID 32296183]; B4GALT3 (IntAct/BioGRID) [PMID 26186194, 28514442]; BCL2L1 (IntAct/BioGRID) [PMID 32296183]; BET1 (IntAct/BioGRID) [PMID 32296183]; BIK (IntAct/BioGRID) [PMID 32296183]; BMP10 (IntAct/BioGRID) [PMID 32296183]; C14orf180 (IntAct/BioGRID) [PMID 32296183]; C1S (IntAct/BioGRID) [PMID 32296183]; C2CD2L (IntAct/BioGRID) [PMID 32296183]; C3orf52 (BioGRID) [PMID 33961781]; C4orf3 (IntAct/BioGRID) [PMID 32296183]; C5AR1 (BioGRID) [PMID 33961781]; CACNG1 (IntAct) [PMID 32296183]; CAV1 (BioGRID) [PMID 33961781]; CAV2 (BioGRID) [PMID 33961781]; CAV3 (IntAct/BioGRID) [PMID 28514442, 33961781]; CBY1 (IntAct/BioGRID) [PMID 27173435]; CCL4L1 (IntAct/BioGRID) [PMID 32296183].
REEP4 interacts with CCL4L2 (IntAct/BioGRID) [PMID 32296183]; CD40 (BioGRID) [PMID 33961781]; CD63 (BioGRID) [PMID 33961781]; CLDND2 (IntAct/BioGRID) [PMID 32296183]; CMTM3 (IntAct/BioGRID) [PMID 32296183]; CMTM5 (BioGRID) [PMID 33961781]; COMT (IntAct/BioGRID) [PMID 32296183]; COPB2 (BioGRID) [PMID 35271311]; COPE (BioGRID) [PMID 35271311]; CTSA (BioGRID) [PMID 32296183]; CYB5B (IntAct/BioGRID) [PMID 32296183]; CYB5R3 (IntAct/BioGRID) [PMID 32296183]; CYP4F2 (IntAct/BioGRID) [PMID 32296183]; DCBLD2 (IntAct/BioGRID) [PMID 32296183]; DERL1 (IntAct/BioGRID) [PMID 32296183, 34079125]; DGAT2L6 (IntAct/BioGRID) [PMID 32296183]; DNAJC1 (BioGRID) [PMID 33957083]; DNAJC25 (BioGRID) [PMID 33957083]; DNAJC30 (IntAct/BioGRID) [PMID 32296183]; EDNRA (BioGRID) [PMID 33961781]; EGFR (BioGRID) [PMID 28065597]; EMD (BioGRID) [PMID 34079125]; ERG28 (IntAct/BioGRID) [PMID 32296183]; ESR1 (IntAct/BioGRID) [PMID 31527615]; EZH2 (IntAct/BioGRID) [PMID 26496610].
REEP4 interacts with FAM241B (IntAct/BioGRID) [PMID 32296183]; FBXO7 (BioGRID) [PMID 27503909]; FMO1 (IntAct/BioGRID) [PMID 32296183]; FPR2 (IntAct/BioGRID) [PMID 28514442]; FRMD3 (IntAct/BioGRID) [PMID 28514442, 33961781]; FUNDC2 (IntAct/BioGRID) [PMID 32296183]; GIMAP1 (IntAct/BioGRID) [PMID 32296183]; GOLT1B (IntAct/BioGRID) [PMID 26496610]; GYPB (IntAct/BioGRID) [PMID 32296183]; H4C1 (BioGRID) [PMID 30804502]; H4C11 (BioGRID) [PMID 30804502]; H4C12 (BioGRID) [PMID 30804502]; H4C13 (BioGRID) [PMID 30804502]; H4C14 (BioGRID) [PMID 30804502]; H4C15 (BioGRID) [PMID 30804502]; H4C16 (BioGRID) [PMID 30804502]; H4C2 (BioGRID) [PMID 30804502]; H4C3 (BioGRID) [PMID 30804502]; H4C4 (BioGRID) [PMID 30804502]; H4C5 (BioGRID) [PMID 30804502]; H4C6 (BioGRID) [PMID 30804502]; H4C8 (BioGRID) [PMID 30804502]; H4C9 (BioGRID) [PMID 30804502]; HSD17B11 (BioGRID) [PMID 34079125]; HSD3B7 (IntAct/BioGRID) [PMID 32296183, 34079125].
REEP4 interacts with HTATIP2 (IntAct/BioGRID) [PMID 32296183]; IFITM3 (IntAct/BioGRID) [PMID 32296183, 33961781]; ITGAM (IntAct/BioGRID) [PMID 32296183]; KCNA10 (IntAct/BioGRID) [PMID 28514442]; KCNA2 (BioGRID) [PMID 33961781]; KCNS3 (IntAct/BioGRID) [PMID 28514442, 33961781]; KLRK1 (BioGRID) [PMID 33961781]; LEMD1 (IntAct/BioGRID) [PMID 32296183]; LEMD3 (IntAct/BioGRID) [PMID 32296183]; LEPROTL1 (IntAct/BioGRID) [PMID 32296183]; LNPEP (IntAct/BioGRID) [PMID 32296183]; LPAR1 (IntAct/BioGRID) [PMID 26186194, 28514442]; LRRC59 (BioGRID) [PMID 34079125]; MAL2 (IntAct/BioGRID) [PMID 32296183]; MOSPD3 (IntAct/BioGRID) [PMID 32296183]; MS4A1 (IntAct/BioGRID) [PMID 32296183]; NCK2 (IntAct/BioGRID) [PMID 32296183]; OR6T1 (BioGRID) [PMID 33961781]; ORMDL1 (IntAct/BioGRID) [PMID 32296183]; OTULINL (BioGRID) [PMID 31056421]; PDE3A (BioGRID) [PMID 33961781]; PEX16 (IntAct/BioGRID) [PMID 32296183]; PHAX (IntAct/BioGRID) [PMID 26496610]; PLP2 (IntAct/BioGRID) [PMID 32296183]; PMP22 (IntAct/BioGRID) [PMID 32296183].
REEP4 interacts with POMK (IntAct/BioGRID) [PMID 26186194, 28514442, 33961781]; PRAF2 (IntAct/BioGRID) [PMID 32296183]; PTPN5 (BioGRID) [PMID 33961781]; PXMP2 (BioGRID) [PMID 34079125]; RAB3IP (IntAct/BioGRID) [PMID 27173435]; RAB7A (BioGRID) [PMID 34432599]; REEP1 (IntAct/BioGRID) [PMID 28514442, 33961781]; REEP2 (BioGRID) [PMID 33961781, 35271311]; REEP3 (BioGRID) [PMID 33961781]; REEP5 (BioGRID) [PMID 33961781, 34079125]; RETREG3 (BioGRID) [PMID 33961781]; RHOA (BioGRID) [PMID 31871319]; RHOD (BioGRID) [PMID 31871319]; RIGI (BioGRID) [PMID 32513696]; RNF4 (BioGRID) [PMID 29180619]; RPN1 (BioGRID) [PMID 34079125]; RTN3 (BioGRID) [PMID 35271311]; RTN4 (BioGRID) [PMID 35271311]; RTP2 (IntAct/BioGRID) [PMID 32296183]; RTP4 (IntAct/BioGRID) [PMID 32296183]; SEC22B (IntAct/BioGRID) [PMID 32296183]; SEC61B (BioGRID) [PMID 34079125]; SEC62 (BioGRID) [PMID 34079125]; SEC63 (BioGRID) [PMID 33957083]; SELENOK (IntAct/BioGRID) [PMID 32296183].
REEP4 interacts with SELENOM (IntAct/BioGRID) [PMID 32296183]; SERF1A (IntAct/BioGRID) [PMID 32296183]; SERF1B (IntAct/BioGRID) [PMID 32296183]; SERP1 (IntAct/BioGRID) [PMID 32296183]; SFN (IntAct/BioGRID) [PMID 15778465, 36931259]; SFT2D1 (IntAct/BioGRID) [PMID 32296183]; SFT2D2 (IntAct/BioGRID) [PMID 32296183]; SFXN1 (IntAct) [PMID 32296183]; SFXN2 (IntAct/BioGRID) [PMID 32296183]; SFXN3 (IntAct/BioGRID) [PMID 32296183]; SLC25A46 (IntAct/BioGRID) [PMID 32296183]; SLC30A8 (IntAct/BioGRID) [PMID 32296183]; SLC44A5 (IntAct/BioGRID) [PMID 28514442, 33961781]; SLC7A8 (IntAct/BioGRID) [PMID 32296183]; SLC8A3 (IntAct/BioGRID) [PMID 26186194, 28514442]; SMAGP (IntAct/BioGRID) [PMID 32296183]; SMIM1 (IntAct/BioGRID) [PMID 32296183]; SQLE (IntAct/BioGRID) [PMID 32296183]; ST7 (BioGRID) [PMID 29395067]; STATH (IntAct/BioGRID) [PMID 32296183]; STIM1 (BioGRID) [PMID 34079125]; STX3 (IntAct/BioGRID) [PMID 32296183]; STX5 (IntAct/BioGRID) [PMID 32296183]; SYNJ2BP (IntAct/BioGRID) [PMID 32296183]; TAX1BP1 (IntAct/BioGRID) [PMID 26186194, 28514442, 33961781].
REEP4 interacts with TCTN3 (IntAct/BioGRID) [PMID 26638075]; TIMM22 (IntAct/BioGRID) [PMID 32296183]; TMEM120A (IntAct) [PMID 32296183]; TMEM120B (IntAct/BioGRID) [PMID 32296183]; TMEM121 (IntAct/BioGRID) [PMID 32296183]; TMEM128 (IntAct/BioGRID) [PMID 32296183]; TMEM167B (IntAct/BioGRID) [PMID 32296183]; TMEM18 (IntAct/BioGRID) [PMID 32296183]; TMEM184A (BioGRID) [PMID 33961781]; TMEM19 (IntAct/BioGRID) [PMID 32296183]; TMEM199 (IntAct/BioGRID) [PMID 32296183]; TMEM208 (IntAct/BioGRID) [PMID 32296183]; TMEM229B (IntAct/BioGRID) [PMID 32296183]; TMEM254 (IntAct/BioGRID) [PMID 32296183]; TMEM31 (BioGRID) [PMID 33961781]; TMEM50A (IntAct/BioGRID) [PMID 32296183]; TMEM51 (IntAct/BioGRID) [PMID 32296183]; TMEM60 (IntAct/BioGRID) [PMID 32296183]; TMEM65 (IntAct/BioGRID) [PMID 32296183]; TMEM86A (IntAct/BioGRID) [PMID 32296183]; TMPPE (IntAct) [PMID 32296183]; TMT1A (BioGRID) [PMID 34079125]; TMX2 (IntAct/BioGRID) [PMID 32296183]; TPRG1 (IntAct/BioGRID) [PMID 32296183]; TSNARE1 (IntAct/BioGRID) [PMID 32296183].
REEP4 interacts with TSPAN15 (BioGRID) [PMID 33961781]; TSPAN2 (IntAct/BioGRID) [PMID 32296183]; TSPAN8 (BioGRID) [PMID 33961781]; TVP23B (IntAct/BioGRID) [PMID 32296183]; UBE2J1 (IntAct/BioGRID) [PMID 32296183]; UBIAD1 (IntAct/BioGRID) [PMID 32296183]; UNC50 (IntAct/BioGRID) [PMID 32296183]; VAMP1 (IntAct/BioGRID) [PMID 32296183]; VAMP4 (IntAct/BioGRID) [PMID 32296183]; VAMP5 (IntAct) [PMID 32296183]; VAPB (IntAct/BioGRID) [PMID 32296183]; VIPR2 (IntAct/BioGRID) [PMID 28514442, 33961781]; VTI1B (IntAct/BioGRID) [PMID 32296183]; YIF1A (IntAct/BioGRID) [PMID 32296183]; YIPF3 (IntAct/BioGRID) [PMID 28514442, 33961781]; YIPF4 (IntAct/BioGRID) [PMID 32296183]; YWHAB (IntAct/BioGRID) [PMID 24255178, 28514442, 33961781, 35271311, 36931259]; YWHAE (IntAct/BioGRID) [PMID 35271311, 36931259]; YWHAG (IntAct/BioGRID) [PMID 28514442, 33961781, 35271311, 36931259]; YWHAH (IntAct/BioGRID) [PMID 26496610, 28514442, 33961781, 35271311, 36931259]; YWHAQ (IntAct/BioGRID) [PMID 28514442, 33961781, 35271311, 36931259]; YWHAZ (IntAct/BioGRID) [PMID 28514442, 33961781, 35271311, 36931259]; ZRANB1 (BioGRID) [PMID 35944360].